Bubo scandiacus: curated Gene Ontology annotations
Source: UniProt-GOA
Evidence codes: ISS sequence or structural similarity

nuclear receptor activity (molecular function, GO:0004879)
- AhR 1 (Aryl hydrocarbon receptor): enables, ISS

cytoplasm (cellular component, GO:0005737)
- AhR 1: located in, ISS

nucleus (cellular component, GO:0005634)
- AhR 1: located in, ISS

response to xenobiotic stimulus (biological process, GO:0009410)
- AhR 1: involved in, ISS
